positive regulation of growth (GO:0045927)
Homo sapiens, miEAA, GO Annotations indirect mature

microRNAs (71):
hsa-miR-6075, hsa-miR-593-5p, hsa-miR-630, hsa-miR-4645-5p, hsa-miR-4651, hsa-miR-6720-5p, hsa-miR-324-5p, hsa-miR-6775-3p, hsa-miR-4436b-5p, hsa-miR-6842-5p, hsa-miR-3136-3p, hsa-miR-512-3p, hsa-miR-5088-5p, hsa-miR-16-5p, hsa-miR-5006-5p, hsa-miR-7155-3p, hsa-miR-1825, hsa-miR-516b-3p, hsa-miR-6803-3p, hsa-miR-6732-5p, hsa-miR-3173-5p, hsa-miR-3149, hsa-miR-5580-5p, hsa-miR-4269, hsa-miR-874-5p,
hsa-miR-7106-3p, hsa-miR-6509-3p, hsa-miR-5586-5p, hsa-miR-4755-3p, hsa-miR-4727-5p, hsa-miR-608, hsa-miR-450b-3p, hsa-miR-619-5p, hsa-miR-4719, hsa-miR-516a-3p, hsa-miR-769-3p, hsa-miR-6849-3p, hsa-miR-4705, hsa-miR-6715b-5p, hsa-miR-24-3p, hsa-miR-6506-5p, hsa-miR-4713-3p, hsa-miR-6799-3p, hsa-miR-6821-3p, hsa-miR-208b-5p, hsa-miR-6756-5p, hsa-miR-7-5p, hsa-miR-7162-5p, hsa-miR-208a-5p, hsa-miR-6752-5p,
hsa-miR-6814-5p, hsa-miR-1291, hsa-miR-4721, hsa-miR-6512-3p, hsa-miR-302c-5p, hsa-miR-638, hsa-miR-21-5p, hsa-miR-186-5p, hsa-miR-6817-5p, hsa-miR-6766-5p, hsa-miR-25-3p, hsa-miR-4769-3p, hsa-miR-7110-5p, hsa-miR-2115-5p, hsa-miR-4469, hsa-miR-4673, hsa-miR-5699-5p, hsa-miR-4655-3p, hsa-miR-3140-3p, hsa-miR-149-5p, hsa-miR-3692-3p
